RKO-E6
Homo sapiens, Harmonizome dataset Klijn et al., Nat. Biotechnol., 2015 Cell Line Gene Expression Profiles

Set type: cell line
Association: gene-cell line associations by differential expression of gene across cell lines
Measurement: gene expression by RNA-seq

High expression (998):
ZNF672, SRFBP1, SH3BP5L, MED22, C2CD2, EXOSC2, TOR1AIP2, TEX10, SLC27A4, ASB6, NUP188, SMURF2, NTMT1, UPP1, NOM1, REXO4, NUDC, ASB1, LOC100652925, THNSL1, ST6GALNAC4, MRPS2, ABL1, SSR3, OPLAH,
MIGA2, LOC100268168, ENTPD7, SNORA71C, PKN3, GTF3C4, NAV3, DDX31, THOC6, SPOUT1, C9orf78, NEMP2, CD68, SMTN, C1orf52, SURF6, TBC1D23, RAET1K, CDCA4, PMPCA, PDE12, MTAP, CFAP157, FUBP3, ZNF37A,
ACP7, SNORD63, TBC1D13, POP1, GTPBP4, ZNF121, ABCF2, SMNDC1, JUN, CORO1C, ULBP3, SETX, EFL1, DPM2, SNAPC4, MSH4, CDC123, ZBTB21, PTRH1, TONSL, FKBP15, MARS2, HSPD1, LOC646626, LOC100506458,
SNORA71B, NUDCD1, BCCIP, MT1X, TRAF2, RBAKDN, GLRX, RTF1, FPGS, ERCC1, BCL10, KRR1, BMS1, NOCT, SMAGP, LOC284023, DNAAF3, SNORD36A, FEZ2, MTPAP, CIZ1, RBM28, AGO2, ZBTB43, NELFB,
ZMYND19, TOMM34, MGC27345, LOC100506562, PSMD2, ZNF286B, LTK, ZNF37BP, SURF4, MCIDAS, INPP5E, DHX34, ARHGAP29, SNORA71A, IMPDH1, NUP214, TMEM145, NOL9, DBNDD2, HSPE1, PER2, FBXO30, CD274, CAPRIN2, URM1,
SYS1-DBNDD2, RPL23AP64, UAP1, FASTKD5, MAPK8, TMEM185B, STK4, ST6GALNAC6, ZNF234, RBM19, MIR3651, ZNF696, CACYBP, SNORA17A, FBXW2, DPH7, CDK17, SKA3, DHX33, LYG1, GNPDA1, CCT2, TMEM52, NCBP1, GTF3C5,
UTP15, FXR2, TMEM33, SNORA84, SET, DFFA, PPM1J, ZNF284, MRPL41, RAB3IP, CHRNB1, TMED10P1, BCKDK, KLHL11, TASOR2, PTGES2, NDOR1, LOC284009, TOP1MT, AXDND1, WDR5, TRUB2, WDR36, COL27A1, KCNQ4,
NCR3LG1, SNHG17, PROCR, COMMD5, PSMB7, ABL2, ERCC3, KLHL17, LOC171391, RINT1, SNORD18C, DCAF13, SLC25A25, FBXL6, HSPE1-MOB4, KLHL18, SLC9A5, CELF1, GRPEL1, STIP1, TM4SF19, FAM91A1, NAA15, RPL22L1, DDRGK1,
TCOF1, XRCC2, RBM17, TM4SF19-DYNLT2B, ZNF655, WDR55, TAF3, MCM10, GRIN2D, NABP1, CHD1, CLPB, CASP4, MRPL50, MCL1, ZNF557, GFUS, KCNK7, PPP1R26, MAP2K3, GPR3, KLF16, PTDSS1, MKLN1, ECPAS,
MUC12, SLC41A1, TMEM74B, MIRLET7D, CIMIP2B, FBXO8, ZNF562, DNLZ, SPRY4, MIR1914, ZNF484, BAK1, MRPS26, ABHD16B, PRPF4, RRP1B, TRIM56, ENDOG, DFFB, RAD9B, ZNF850, BICD2, C2orf69, PRR22, MIR3153,
ELP1, HSPA9, ZNF343, TOP1, RSRC2, MT1E, ATP6V1C1, SPHK1, CAPN15, TXLNG, UCK1, TFR2, MIR647, EEF1D, TYW3, SEC61A2, MT2A, EIF5A, PPID, PLCXD1, MIR4292, NOC3L, RECQL4, SNORA65, TSR1,
HDHD5, CA13, TRMT44, SEC16A, SUV39H2, SNORA17B, SNORD45C, MTDH, ANAPC2, SNORD1A, TRMT6, WDR37, MSI1, RBM12B-AS1, WNK2, HCFC1R1, SDSL, KATNB1, LOC100505870, SCARF1, RHPN1-AS1, PTPA, ZNF26, SNORD119, ZNF833P,
MSANTD3, ARRB2, SNAPC2, RNF8, ANO7, TRIM72, RRP9, TMEM70, ZNF800, SNORD24, NSMAF, POLR1B, NLE1, UBN2, KLHL35, PPRC1, TMUB1, CD99P1, C20orf204, RPL7A, UQCC5, FAM120A, FOSB, RASA2, TOR1AIP1,
MEPCE, MTBP, AHSA1, SLC35G1, TRIM14, MED27, ATXN7L2, EXOG, PUS7L, KLC2, RTEL1, GEMIN5, TSPYL1, PSMD12, ZNF638-IT1, SNORD88C, TIMM23, SLC35E4, TSC1, UROD, CTTNBP2NL, ANKRD13A, AFG2B, BATF3, NOP14,
TTI1, PGAM5, WDR43, CDC37, TXLNA, BUB3, OTUD6B, SLC25A32, PARGP1, MESP1, PLD6, CDK12, CPNE7, SNORA21, ENTR1, ZNF189, LINC02693, LRP5L, PARD6G-AS1, IPO4, TUBA8, IPO11, CGAS, SEH1L, SNORD62B,
HNRNPF, LETM1, EEF2, MGC16142, PDP2, GPR75, ZC3HAV1L, ZEB1, PNP, DNAJC2, AK1, FOXO3B, SNORD36B, NBN, ITPR3, DUSP7, LOC652276, GLE1, CRSP8P, TTF1, CDK20, XYLB, IPPK, CAND1, HSP90AB2P,
DNAJA1, MLKL, RPL35, ZNF10, RAC3, PUF60, SNORD43, ZNF782, TUFM, CCDC136, PTPN1, TFAP2E, MIR637, DNTTIP2, AOC2, CTU1, PSMD5, PLAC8L1, TRNT1, FHAD1, CIBAR1, ZFP36L1, PAXX, CDC25A, RBM12,
MPHOSPH8, RABEPK, CORT, TAF2, SNORD49B, KLHL10, MIR25, JRK, QSOX2, EGFL7, GCFC2, TRPC4AP, C20orf144, PRDM12, RIPK2, CASP2, RBAK-RBAKDN, ANGPTL4, ZNF432, ZNF300, TAS2R5, PHLPP2, MTERF3, STOML2, RRP7A,
ZNF7, PPP1R18, ATAD2, EXOSC3, SIMC1, ZNF296, CHST5, IFRD2, RABL6, POLR1E, NDUFAF5, RNF169, RRP7BP, RAD54B, QRICH2, ARHGAP27P1, DCAF16, SKOR1, NAT10, RIDA, MRPL16, CRYBB2P1, AURKB, NAA25, UBA6,
HASPIN, UAP1L1, EOGT, LARP1, ALDH18A1, SH2B3, CRY1, EXOSC7, ESCO2, SLC38A5, TRMT1, ZBTB34, LARP4B, CLUH, RBM26, TCF25, GIGYF1, HMGA1P4, TMX1, WDR38, ZC3H3, LOC100506486, SACK1G, RSKR, MPP3,
SNORD51, WDFY2, ANP32B, CUL2, RGS11, LOC155060, NSMF, MIR3176, CBARP, LOC100130428, SLC5A10, API5, ZNF175, C6orf136, ZNF578, NPIPB3, PEX5, ZNF462, GSS, CKS2, FXN, SYDE2, RPL12, USP20, RGMB-AS1,
SMPD5, KIF7, C11orf16, ZNF746, CATSPERQ, ZER1, S100A16, NKIRAS1, CBL, HSD17B1, URB1, ZNRD2, COQ4, CES3, FBXW5, NUP107, DDAH1, RPL14, KCTD5, LONRF3, MRPL39, UHRF1, SNORA6, RBM14, CENATAC,
CHORDC1, PIP5KL1, PFAS, CCNJ, RBSN, SNORD1C, MAK16, SNORD79, HMGN5, TGS1, RRS1, FRMD4A, GTF2H4, DNAJB1, IRGQ, CAMK2N2, RPL26L1, ZNF674-AS1, SNORA73A, ZDHHC18, PRKX, FNIP1, RNF208, NR6A1, TOR2A,
EYA3, MIR4691, THRAP3, TMEM120B, IARS1, XPO6, GNAL, ARPC5L, PPP1R3B, AP1S1, AMIGO1, POP7, ZDHHC11, SRR, SNORD18A, QDPR, ZNF35, MRM3, FOXK1, ELOVL6, SNAP23, ZNF251, S100A2, ADISSP, RNFT1,
GAPVD1, MRRF, GTPBP3, SLC15A3, PPP1R15A, IMP4, SPATA2, ZDHHC6, RPL30, SNORD77, ANKS6, SCRIB, AFG3L1P, POLRMT, MDM4, CAPZA1, BAG2, NXF1, SNORD60, TMEM203, NUDT8, GNB3, ZNF473, NOS3, THYN1,
SNORA52, CRAT, ATAD3B, SERPINE1, LOC100272217, COPS7B, ACAD8, PAXBP1, SNORD14E, FKTN, MSX1, HSPA1B, METTL2B, RPS27A, PANK2, TTF2, TRIP6, INVS, RNF25, MAPKBP1, DLD, PNPT1, GSTO1, RHOF, NAA16,
PSME4, CPNE3, MYBBP1A, SNORD50B, DDX39B, EEF1B2, TELO2, ODC1, LYAR, PLCG1, GARNL3, SCAF4, EXO1, PLEKHB2, LOC440434, TUBB4B, FANCE, L3MBTL2, DRC9, PCDHB13, DHX9, GIT2, ZSCAN26, SNORD14D, BEND7,
FLVCR1, URB2, AXL, HSP90AB1, EXOSC6, HELLS, LHB, LOC390937, SNORD75, SHBG, RIF1, CLCN2, CARM1, HMGA1, NFATC2IP, NOTCH1, MIR3653, TTLL13, AAMP, ATP6V1G2-DDX39B, SPRYD3, RSPH4A, MON1A, KREMEN2, HSPA4L,
FOXN2, CHCHD10, IKZF4, HSPA4, DVL2, MRPL4, SELENOT, HDAC3, LOC202181, SELENOM, ZNF252P, EWSR1, SNORA23, MIR4271, LCOR, NUP58, ENY2, CPOX, MIR3934, BRSK2, SLC29A1, MIER2, ZNF777, TMEM41B, WDCP,
CCDC62, KAT2A, LRRC8C, EDF1, TIMP1, ACD, TRIM36, CCNO, PHF19, ZSWIM1, SNORA51, SNRPB, SNORD86, SNORD17, MAP6D1, POMK, SNORD88B, YARS2, MREG, SURF2, PPM1G, MRPL37, SNORD125, NCS1, CSNK2A1,
ZNF140, ESF1, ZNF808, ZNF605, WASH7P, REEP2, SLC13A4, CDK9, SLC52A2, RAPGEF1, ZNF286A, GTPBP10, RBM12B, HNRNPA1P10, TXNRD2, LRSAM1, FP6628, RILP, GNL1, SFMBT1, DAPK3, AOC3, PPAT, TUBGCP4, PWP2,
SPEF1, LOC100335030, OSBPL8, XPO4, SAFB, SNORD19, ULBP2, NAA50, BCORL1, CD320, TWNK, FMNL3, KPNA6, ZNF738, MIR4435-2HG, UBOX5, YJEFN3, PLAA, H2AC12, WRNIP1, TOR1A, RSAD1, ELAC2, TLCD5, ERVK13-1,
AGPAT2, VPS53, ANTXR2, SAMD8, SMYD5, RRN3P3, RHPN1, ELL, MVB12B, RPS4X, DPP7, RPUSD1, CAMTA2, CCR10, TNPO3, SPRED3, MRPL13, DR1, MIR4721, AGMAT, PLEKHG2, MIR1181, RIC8A, ZNF706, RHEBL1,
ITPKA, SNORD74, CEP135, KLHL21, ANKRD23, STRIP2, SH3GLB2, LRRC58, DLG4, SUPV3L1, BCL2A1, VPS9D1-AS1, ZNF180, TSNARE1, PTPN7, SPOCD1, EGR1, SLC4A8, REST, POLR3F, PI4KAP1, DONSON, GNB2, SLC4A11, IPO8,
MINDY3, PPIL4, POMT1, SNORA29, GRSF1, ERCC6L2, CSNK2A2, ABCA17P, MCM8, H2AX, AOX1, TOMM22, ZNF70, CFAP53, SLC38A1, FSD1L, TRIM32, DGKE, ANKRD13B, AGO1, ZNF407, LOC100129104, BST2, PDAP1, POLR2H,
KDSR, PAQR3, OTUD4, LSMEM2, SNORD18B, LINC00115, ATP6V1F, LLPH, TMEM177, DCP1A, IGHMBP2, PTK2, SHROOM1, ZMYND15, EMC8, HYCC2, MMS22L, RPP25, GCNT7, C8orf82, USP45, CEP44, HAUS2, BAZ2A, SNORD101,
ELL2, PROZ, CDKL1, ZNF100, RCC1, SMARCD3, BBLN, APLN, LRRC69, TRAPPC14, SIRT6, RBM15, NOP56, CCDC175, SRRT, TMF1, SNORD54, ZNG1F, SNHG6, ADNP2, MIR937, NOL10, GPR107, DCAF1, CCDC93,
ANKRD42, NOL6, ZNF266, DUSP1, RPUSD4, MIR17HG, CCDC32, OXCT1, SART3, ABCA2, FBH1, MAPKAPK3, DDHD1, ISG20L2, ZNF394, KIN, DRAP1, ABHD5, PFN1, CNBD2, POLR3A, PISD, RAB14, KBTBD8, LAMB3,
USB1, RPS21, RAD23B, HELB, PRPF38A, RSL1D1, GPATCH4, CFAP45, EXOSC4, XRN2, FGFBP3, NARF-IT1, ZNF252P-AS1, DEF8, TBP, ZNF442, SLC5A6, TRRAP, RPL8, NIFK, MIR548AA1, CAMSAP1, CMTR2, ZXDB, GALNT6,
DDX24, LYG2, SNORA3B, SNORD99, WNT2B, NPDC1, ALDH1B1, LOC646021, RIN1, EEF1AKMT1, COPRS, IL32, EFNA3, SNORD58C, RGMB, SRRM2, GLIPR1L1, GGN, ZNF23, NACC2, FBXO31, NEURL4, MIR548D1

Low expression (593):
SDCCAG8, TTC7B, AP1S3, MTCH1, SNX18, DENND1B, SEC63, PRKACB, PPP3CC, MRPS33, KNOP1, BOLA1, KMO, WDTC1, MSH3, ATP6V0E2, MTERF1, HMMR, ACAD10, TMEM170B, HAX1, METTL23, ELOA, HINT2, ELOA-AS1,
MYLK4, SCOC, ELOVL5, TEX30, TMEM254, HLTF, FBXW8, CCDC92, CDK13, HIVEP1, DNM3, GORASP2, KCNN3, WWC3, PSD3, FAM220A, MARF1, MAPDA, FAM135A, DENND2C, ADM2, PANX2, C10orf88, NCOR1, IK,
SRD5A1, TRAPPC6A, ZNF530, ZMIZ1, HSPA2, IL20RB, COG4, ATXN10, MLH1, FGD4, EIPR1, AHR, PDLIM1, RDX, QKI, LOC100507656, SMIM14, LOC100505991, KLF7, CD46, FNBP1, NBEA, PLEKHA7, STOM, MPP1,
LRFN1, APOLD1, SRBD1, ZC3H6, RBMS1, IFI6, PSKH1, VPS35, ZNF141, TTC13, CSDE1, BEST1, ZNF134, SRGAP3, MID1, HDAC6, SLC35F5, CLK3, KCNMB3, FKBP1B, DCAF6, H6PD, HIBADH, PRKCH, C1R,
SLC2A1-DT, NNT, TMEM254-AS1, RASSF8, STK11IP, GAMT, GPNMB, MPLKIP, SRD5A3, FRMD4B, LRIF1, SCRN1, RHOU, EIF4EBP2, HIBCH, TRIOBP, NR3C1, RNF13, CLCN4, SKIC3, RNF34, LOC100130950, MCTS1, NAT14, PLD3,
RPA3, DHRS12, C1QTNF3-AMACR, TIMP2, MYLK-AS1, SEC31A, ITGB8, ATRAID, CHST11, COQ5, TNS3, TMCC3, DPH6-DT, PTPRS, DHX40, FADS1, CDKN1B, HERPUD2, EP300, NUCKS1, SLC35A5, FTO, IFIT2, ATMIN, XPR1,
NUDCD3, HYCC1, MTHFR, FAM168B, AMACR, STXBP2, B4GALNT1, SYNE3, KICS2, GPSM3, MED20, ATXN1, ZNF217, TBX19, USP9X, ZNF304, LINC00847, RNR2, ANAPC16, HSPH1, RIMKLB, DDIT4, OLFML2A, SIX1, DNAJC15,
LAMA2, ING4, PXMP4, DNAJB11, ME1, LITATS1, MBD5, CDK14, GBP2, PPFIA4, ARL6IP6, NIBAN1, ZNF512B, ERLEC1, PTPN13, BMPR2, COMMD10, MEGF8, CBS, BCKDHB, SHC4, GRAMD2A, SCFD1, BICRAL, HHEX,
SEMA4A, PBXIP1, RHNO1, RAB31, DHRS1, DAZAP2, BMF, NT5C2, IL15, MIR3655, SPATC1L, CLSTN1, UBA2, SMAD3, SETDB1, NRSN2, TCEA2, EPHA4, NKIRAS2, TMEM53, TMEM151A, VPS35L, OGDH, AKAP13, CDIPTOSP,
GGT7, ITFG1, APOE, LIPT2, TMEM223, ZNF586, FAM86C2P, LAPTM4B, PYROXD2, TCF7L1, BCL2L13, DCAF10, LOC100287896, ADGRG2, VPS41, STK16, LOC100506551, ROPN1L, PJA2, CEP63, ESYT2, EMILIN1, JUP, ZNRF2, UNK,
PRICKLE2, LOC100129484, SPOCK2, TJP2, VSIR, LEPR, PLLP, SERPINE2, BNIP3L, DAB2, DHRS3, PGAP3, ZBTB22, AKR1B1, ATP2A3, VESTAR, TCEA3, MTUS1, TP53TG1, SCN8A, ANK1, HLA-L, TMSB4X, OARD1, TXNDC9,
HLA-DMA, RAD50, IGSF9, AFAP1L2, DCAF8, TMEM116, EEFSEC, JUND, NDUFC2-KCTD14, HDGFL3, C18orf32, TMEM25, MAPK8IP1, TBC1D17, YPEL5, RINL, KIAA0586, NBEAL1, STING1, CUL4B, CAPNS1, IFT88, GALNT2, HSD11B1L, NFE2L2,
CHST6, PHF14, RDH11, NEDD9, BTG1, CPE, NGFR, SLC12A5, GGPS1, CCDC192, NIM1K, ARL4C, KCTD21, STAT1, NREP, ZNF280D, PLOD2, VAMP8, RNF103, TBCE, SLC30A6, U2AF1L4, AP3D1, CYB561A3, GPR39,
EPM2A, FRK, KHDC1, IRAG1, CELSR1, GPSM2, NR1D2, FUZ, PTPRB, CLIP4, ALG1L1P, TBC1D5, TIGD7, TSG101, PRMT2, LTAP1, TCN2, PLK2, EPHB3, TMEM179B, SLC26A10P, ZNF595, CARHSP1, PNPLA8, NAGLU,
TIAM1, CHD2, MMAB, LRRC37A6P, RHBDL2, IQCN, NEBL, CCDC120, SLC9D1, BCAS3, RRP15, PLAAT4, KCTD21-AS1, TES, FERMT2, FAM86JP, LEMD2, LARGE2, OPN3, AEBP2, VMAC, LOC728730, TMUB2, CTNNBIP1, PIGX,
STC2, UBAC2, PFKL, EID1, RIN2, CCDC90B, ETV6, PTOV1-AS1, VGLL4, NDUFC2, ALDH3B1, BTD, HDAC4, CDC42EP3, PRMT3, NCOR2, FBXW4, FAM120C, EDEM3, USP6, MYLK, GGACT, MMP19, AMOTL1, PCCA,
CTSF, MSN, TAGLN2, SEMA3B, RAP2A, TBC1D7, PPP3CA, SORL1, GATA2, DYNLT2B, CRYBG2, COL9A2, AMN1, KRCC1, LPXN, SAMM50, RABGAP1L, ZNF614, ANK3, BAZ2B, FKRP, ITM2B, STN1, MYO7A, NODAL,
H2AJ, SP110, MIA-RAB4B, STARD7-AS1, MNS1, LOC100506071, NHS, CA14, LIMS1, DHX58, VLDLR, SANBR, PCIF1, ZNF75A, GOLGA5, LGALS3BP, CACNA1G, SURF1, PEX10, BPTF, HAP1, BTN3A1, MCAM, SLC5A2, PTGES,
TSPAN13, MTCL2, MIR9-3HG, OSER1-DT, PTENP1, AFAP1L1, WBP1, LMAN2L, LRRC37A3, SLC39A11, NUAK2, BSCL2, LANCL1, PC, LOC100131655, SMARCA1, UMAD1, GNG4, DNAAF9, SMAD6, RAB4B, FBXO21, ARHGEF4, AKAP6, TOGARAM2,
FMN1, IFT81, PRAF2, SLC39A9, SMAD7, ARID5B, RERE, CTBS, DHRS2, PCMTD1, CYB5R2, PLEKHH2, NFKBIL1, TESMIN, FTH1, SERINC1, KLC4, SGCE, COCH, PSPH, MED13L, COL16A1, FRY, TRIM68, FAM86EP,
FAM177A1, VIPAS39, EIF2B1, DNAJC27-AS1, LEPROT, ARHGEF25, POLD3, WASHC3, TRIM59, ALG10B, HBP1, NCF2, RUSF1, CARF, ZDHHC14, FMNL1, EIF2AK1, PTPRM, AVL9, DTX3, IFIT1, COL1A1, DISP1, PCGF1, SYT12,
UGP2, PRCC, EGLN3, PKDREJ, ID2, THAP10, YPEL3, MARCKS, C1QTNF6, ACSF3, XXYLT1, QPRT, DMC1, GANAB, IFT70B, RMI2, LINC01176, CNOT3, PMF1-BGLAP, MVP, TM9SF2, GCNT2, ARHGDIB, APOL1, CKB,
UVRAG, CDH26, RYR1, SSPN, METTL25B, ARB2A, SMAP1, HLA-DMB, ATF3, FAABTP, COL12A1, BTBD2, ATP6V0A2, RNF26, DHRS4-AS1, TRANK1, PIGC, CXADR, HEXIM2, LINC00673, SKIL, PHKB, IFT70A, TAX1BP1, CYBRD1,
TMEM134, SYNM, SYTL2, GRAMD2B, ARL4A, IQGAP1, ADGRG1, HEXD, SLC66A3, AP3B1, THADA, DLGAP3, CHCHD5, EEF1A2, FBXL17, PIR, MRC2, KNTC1
